GO term: ATPase complex
Species: Saccharomyces cerevisiae S288C
Database: Gene Ontology annotations
Description: A protein complex which is capable of ATPase activity.
Identifier: GO:1904949
Parent terms: is a catalytic complex
Child terms with annotated genes: proton-transporting V-type ATPase complex (18); SWI/SNF superfamily-type complex (61); cytosolic [4Fe-4S] assembly scaffold complex (2); ESCRT IV complex (2)
Aspect: cellular component
Evidence codes: IBA biological aspect of ancestor; IDA direct assay; IMP mutant phenotype; IPI physical interaction; NAS non-traceable author statement

Genes annotated directly (6):
- CDC48 (AAA family ATPase CDC48): part of, NAS PMID:31249134
- PEX6 (AAA family ATPase peroxin 6): part of, IDA PMID:16007078; IPI PMID:16911527; IPI with PEX1 PMID:26066397
- PEX1 (AAA family ATPase peroxin 1): part of, IDA PMID:16007078; IPI PMID:16911527; IPI with PEX6 PMID:26066397; IPI with PEX6 PMID:26170309; 1 more
- SHP1 (protein phosphatase regulator SHP1): part of, NAS PMID:31249134; IBA
- PEX15 (Pex15p): part of, IDA PMID:16007078; IPI PMID:16911527
- VPS4 (AAA family ATPase VPS4): part of, IMP PMID:19278657

Further genes annotated to more specific terms (82):
RSC6 VPS71 VMA3 ARP6 IES2 SNF12 SNF11 VMA11 VMA7 IES6 IOC3 RSC1 DPB4 IES1 SWR1 NHP10 IES4 VMA16 VMA9 VOA1 SNF6 RVB1 SNF5 LDB7 SAS5
STH1 ACT1 SWC3 ARP10 YPR170W-B RSC30 VMA6 RSC8 VTA1 RSC58 DLS1 TAF14 NPL6 RSC4 ARP4 VMA22 INO80 VPH1 SWC4 YAF9 VMA8 SWC5 RSC3 ARP9 RSC2
VMA1 ITC1 STV1 VPS72 SWC7 RTT102 HTL1 ISW2 VMA10 IOC4 IES5 IES3 CFD1 ARP8 NBP35 DPB3 RVB2 ARP7 VMA4 IOC2 SNF2 RSC9 SWP82 ISW1 VMA5
SWI3 SWI1 SFH1 ARP5 VMA2 VMA13 BDF1
